Activated B cell:Peripheral Blood
Homo sapiens, Enrichr library CellMarker Augmented 2021

Set type: marker genes of a cell type
Resource: http://biocc.hrbmu.edu.cn/CellMarker/

Genes (101):
- ARHGAP45 (Rho GTPase activating protein 45)
- TRBV6-5 (T cell receptor beta variable 6-5)
- CD52 (CD52 molecule)
- TRAV8-2 (T cell receptor alpha variable 8-2)
- S1PR4 (sphingosine-1-phosphate receptor 4)
- CD5 (CD5 molecule)
- GZMB (granzyme B)
- TAP1 (transporter 1, ATP binding cassette subfamily B member)
- SELL (selectin L)
- HLA-C (major histocompatibility complex, class I, C)
- TRAV13-1 (T cell receptor alpha variable 13-1)
- TRAV29DV5 (T cell receptor alpha variable 29/delta variable 5)
- ADAM8 (ADAM metallopeptidase domain 8)
- TRADD (TNFRSF1A associated via death domain)
- UBASH3A (ubiquitin associated and SH3 domain containing A)
- ISG20 (interferon stimulated exonuclease gene 20)
- ADGRE5 (adhesion G protein-coupled receptor E5)
- ICOS (inducible T cell costimulator)
- TRAV21 (T cell receptor alpha variable 21)
- FERMT3 (FERM domain containing kindlin 3)
- IRF1 (interferon regulatory factor 1)
- TRAV4 (T cell receptor alpha variable 4)
- CST7 (cystatin F)
- TRBV2 (T cell receptor beta variable 2)
- TRAV17 (T cell receptor alpha variable 17)
- DENND2D (DENN domain containing 2D)
- CTSW (cathepsin W)
- TRAC (T cell receptor alpha constant)
- TRBV5-4 (T cell receptor beta variable 5-4)
- ARHGAP30 (Rho GTPase activating protein 30)
- TRBV3-1 (T cell receptor beta variable 3-1)
- CD2 (CD2 molecule)
- SIRPG (signal regulatory protein gamma)
- HLA-E (major histocompatibility complex, class I, E)
- B2M (beta-2-microglobulin)
- ZAP70 (zeta chain of T cell receptor associated protein kinase 70)
- TRBV27 (T cell receptor beta variable 27)
- ARHGDIB (Rho GDP dissociation inhibitor beta)
- FCMR (Fc mu receptor)
- TAGLN2 (transgelin 2)
- GZMA (granzyme A)
- RAC2 (Rac family small GTPase 2)
- LTB (lymphotoxin beta)
- RASSF5 (Ras association domain family member 5)
- TRAV8-4 (T cell receptor alpha variable 8-4)
- NLRC5 (NLR family CARD domain containing 5)
- TBX21 (T-box transcription factor 21)
- IL2RG (interleukin 2 receptor subunit gamma)
- GZMM (granzyme M)
- RHOG (ras homolog family member G)
- TRBV7-2 (T cell receptor beta variable 7-2)
- SELPLG (selectin P ligand)
- DOK2 (docking protein 2)
- ITGB7 (integrin subunit beta 7)
- TRBV6-1 (T cell receptor beta variable 6-1)
- TRBV7-9 (T cell receptor beta variable 7-9)
- CDC42SE1 (CDC42 small effector 1)
- TRAV12-2 (T cell receptor alpha variable 12-2)
- GMIP (GEM interacting protein)
- GPSM3 (G protein signaling modulator 3)
- P2RY10 (P2Y receptor family member 10)
- PCED1B (PC-esterase domain containing 1B)
- TRAT1 (T cell receptor associated transmembrane adaptor 1)
- TRBV9 (T cell receptor beta variable 9)
- TRBC2 (T cell receptor beta constant 2)
- SH2D1A (SH2 domain containing 1A)
- PSMB9 (proteasome 20S subunit beta 9)
- PSMB10 (proteasome 20S subunit beta 10)
- IL18RAP (interleukin 18 receptor accessory protein)
- LSP1 (lymphocyte specific protein 1)
- CD3E (CD3 epsilon subunit of T-cell receptor complex)
- CD247 (CD247 molecule)
- TRAV12-3 (T cell receptor alpha variable 12-3)
- FLT3LG (fms related receptor tyrosine kinase 3 ligand)
- HCST (hematopoietic cell signal transducer)
- TRBV20-1 (T cell receptor beta variable 20-1)
- CCR7 (C-C motif chemokine receptor 7)
- TRBC1 (T cell receptor beta constant 1)
- PTPRCAP (protein tyrosine phosphatase receptor type C associated protein)
- TRAV8-6 (T cell receptor alpha variable 8-6)
- CD6 (CD6 molecule)
- ICAM3 (intercellular adhesion molecule 3)
- GRAP2 (GRB2 related adaptor protein 2)
- CD7 (CD7 molecule)
- NCR3 (natural cytotoxicity triggering receptor 3)
- SKAP1 (src kinase associated phosphoprotein 1)
- PRF1 (perforin 1)
- CD40LG (CD40 ligand)
- CXCR3 (C-X-C motif chemokine receptor 3)
- IL2RB (interleukin 2 receptor subunit beta)
- TRBV5-1 (T cell receptor beta variable 5-1)
- TBC1D10C (TBC1 domain family member 10C)
- TRBV19 (T cell receptor beta variable 19)
- TRBV29-1 (T cell receptor beta variable 29-1)
- CD48 (CD48 molecule)
- NKG7 (natural killer cell granule protein 7)
- TRAV9-2 (T cell receptor alpha variable 9-2)
- GZMK (granzyme K)
- GZMH (granzyme H)
- CD3D (CD3 delta subunit of T-cell receptor complex)
- TRBV18 (T cell receptor beta variable 18)
